GO term: protein-containing complex assembly
Species: Pseudomonas aeruginosa PAO1
Database: Gene Ontology annotations
Description: The aggregation, arrangement and bonding together of a set of macromolecules to form a protein-containing complex.
Identifier: GO:0065003
Synonyms: cellular protein complex assembly
Parent terms: is a cellular component assembly; is a protein-containing complex organization
Child terms with annotated genes: septin ring assembly (1); cytochrome complex assembly (14); protein-RNA complex assembly (11); respiratory chain complex II assembly (1); chaperone-mediated protein complex assembly (2); protein polymerization (1); protein complex oligomerization (7)
Aspect: biological process
Evidence codes: IEA electronic annotation

Genes annotated directly (1):
- ureE (urease accessory protein UreE): involved in, IEA

Further genes annotated to more specific terms (37):
- ccmA (cytochrome c biogenesis ATP-binding export protein CcmA)
- ccmB (heme exporter protein CcmB)
- ccmC (heme exporter protein CcmC)
- ccmE (cytochrome c-type biogenesis protein CcmE)
- ccmF (cytochrome c-type biogenesis protein CcmF)
- ccmG (cytochrome c-type biogenesis protein CcmG)
- ccmH (cytochrome c-type biogenesis protein CcmH)
- dipZ (thiol:disulfide interchange protein)
- era (GTPase Era)
- ftsJ (cell division protein FtsJ)
- ftsZ (cell division protein FtsZ)
- hscB (co-chaperone HscB)
- mexA (multidrug resistance protein MexA)
- narJ (respiratory nitrate reductase subunit delta)
- PA0743 (NAD-dependent L-serine dehydrogenase)
- PA0760 (hypothetical protein)
- PA0953 (thioredoxin)
- PA0974 (hypothetical protein)
- PA1478 (heme exporter protein CcmD)
- PA2477 (thiol:disulfide interchange protein)
- PA2478 (thiol:disulfide interchange protein DsbD)
- PA2840 (ATP-dependent RNA helicase)
- PA3747 (hypothetical protein)
- PA4005 (hypothetical protein)
- PA4473 (hypothetical protein)
- PA4746 (hypothetical protein)
- PA4753 (hypothetical protein)
- PA4952 (ribosome-associated GTPase)
- PA5227 (hypothetical protein)
- pcrH (regulatory protein PcrH)
- rplT (50S ribosomal protein L20)
- rpmA (50S ribosomal protein L27)
- sdhD (succinate dehydrogenase subunit D)
- secB (preprotein translocase subunit SecB)
- typA (regulatory protein TypA)
- wbpB (UDP-N-acetyl-2-amino-2-deoxy-D-glucuronate oxidase)
- wbpD (UDP-2-acetamido-3-amino-2,3-dideoxy-D-glucuronate N-acetyltransferase)
